Compound: Ciprofibrate
Species: Homo sapiens
Database: DSigDB
Evidence: PubChem bioassay activity

Targets (3):
- PPARG (peroxisome proliferator activated receptor gamma): Ratio Potency (uM) 10.5291 uM; Ratio Potency (uM) 16.2927 uM
- DRD3 (dopamine receptor D3)
- MPHOSPH8 (M-phase phosphoprotein 8): Potency 39.8107 uM
